# protein dephosphorylation

Organism: Candida parapsilosis CDC317
Source: Gene Ontology annotations
Aspect: biological process
Evidence codes: IDA direct assay; IEA electronic annotation

The process of removing one or more phosphoric residues from a protein.

Genes annotated directly: acts upstream of or within, IEA (12):
PTC2, MIH1, CPAR2_105390, PTP1, PTC1, CPAR2_300890, CPP1, PTC6, PTC5, CDC14, YVH1, PTP2

Shown not to apply (1):
- PHO15 (4-nitrophenylphosphatase): acts upstream of or within, IDA PMID:30304493

Identifier: GO:0006470
Synonyms: protein amino acid dephosphorylation
Parent terms: is a dephosphorylation; is a protein modification process
